TRIM32
Homo sapiens, Enrichr library Enrichr Submissions TF-Gene Coocurrence

Set type: genes that most often occur with a transcription factor in gene lists submitted by users
Resource: http://amp.pharm.mssm.edu/Enrichr

Genes (299):
ACOT7 ACTB ACTN1 ADM AHNAK AKAP12 ALCAM ANK1 ANXA1 ANXA2 APOE APP ARF4 ARID5B ARL4C ARRDC3 ASNS ASPH ASTN2 ATF3 ATP1A1 ATP1B1 ATP2A2 ATP2B1 ATP6V1B2
ATXN1 AURKB B3GNT2 BAG3 BASP1 BCAR3 BCAT1 BCL11A BCL6 BHLHE40 BMAL1 BTG1 BTG2 CACNA1A CADM1 CAV1 CBLB CCN1 CCN2 CCND1 CCND2 CCNG1 CD44 CDC42EP3 CDH2
CDK6 CDKN1A CELSR1 CEMIP2 CHD6 CHEK2 CISD2 CITED2 CKB CNN3 COL4A1 COL4A2 COLEC11 CSRP1 CSRP2 CSTB CTDSP2 CTNNB1 CTSB CYFIP2 DCLK1 DDIT4 DDR2 DHX15 DLC1
DNAJB1 DNPEP DPYSL2 DPYSL3 DUSP1 DUSP6 EGFR EGR1 ENC1 ENO2 EPHA4 EPRS1 ERRFI1 ETS1 ETS2 ETV5 F2R FABP5 FADS1 FANCA FASN FAT1 FEM1C FGFR1 FHL1
FHL2 FLNA FLNB FLRT3 FN1 FOS FOSL2 FOXO1 FOXO3 FOXP1 FRMD6 FZD9 GABARAPL1 GADD45A GADD45B GAS6 GDF15 GJA1 GLUL GNAS GOT1 GPI GRAMD2B GSN HHAT
HIVEP2 HMGCS1 HOOK1 HOOK2 HSPA5 HSPA8 HSPB1 HSPH1 HTRA1 ID1 ID2 ID3 IER3 IFITM3 IRF1 IRS1 IRS2 ITM2C ITPR1 IVNS1ABP JAG1 JUN JUNB KIFAP3 KLF4
KLF6 KLF9 LAMC1 LDHA LGALS1 LGALS3BP LGALSL LIMA1 LMNA LMO4 LPAR1 LPP LRIG1 MAGED1 MARCKS MAT2A MAT2B MEF2C MLF2 MMD MRPS12 MRPS7 MRTFA MSMO1 MYC
MYH10 MYH9 MYO1B MYO5A NCKAP1 NCOA3 NDRG1 NDRG3 NEDD4L NEO1 NFIB NFKBIA NOTCH1 NPPC NR3C1 NRP1 OAT OLFM1 OXCT1 OXR1 PARP1 PCDHB16 PDP1 PDPK1 PFKP
PFN2 PGF PHLDA1 PHLDB2 PIGU PIK3R1 PITRM1 PJA2 PKIA PKM PKN1 PLK2 PLPP3 POLR1B POLR1G POLR2D PPP3CA PRG2 PRICKLE1 PRKACB PRKAR1A PRKCSH PRNP PSAP PSAT1
PSD3 PTP4A1 PTP4A3 PXDN RAD23B RGS2 RHOB RTN1 RTN4 SCAMP1 SDC2 SDC4 SDCBP SERPINB8 SERPINE1 SERPINE2 SERPINH1 SGK1 SLC25A4 SLC2A1 SLC2A3 SLC38A1 SLC38A2 SLC40A1 SLC7A5
SMAD3 SMAD7 SMARCA2 SMIM29 SMYD2 SOAT2 SORBS2 SORT1 SPARC SQLE SQSTM1 STK39 STMN1 STX7 STXBP1 SULF2 SYNE1 TCF4 TFRC TGFBI TGIF1 THBS1 TIMP2 TINAGL1 TLE1
TNC TNFRSF21 TNS3 TPM1 TRAF3 TRIO TSC22D1 TUBA1A TUBA4A TUBB TUBB2A TXNIP UCHL1 UGCG VCL VEGFA VIM WLS XBP1 YWHAG YWHAZ ZFP36L1 ZFP36L2 ZMAT3
